Organism: Mus musculus
Source: Rat Genome Database disease ontology annotations
Evidence codes: IAGP association of genotype and phenotype; ISO sequence orthology

Genes annotated directly (1):
- Coq8a (coenzyme Q8A): IAGP from MouseDO; ISO from OMIM; ISO from ClinVar PMID:17576681

Disease: primary coenzyme Q10 deficiency 4
A primary coenzyme Q10 deficiency that has material basis in an autosomal recessive mutation of the ADCK3 gene on chromosome 1q42.13.
Identifier: DOID:0070241
Synonyms: autosomal recessive ataxia due to ubiquinone deficiency; autosomal recessive cerebellar ataxia type 2; autosomal recessive spinocerebellar ataxia 9; COQ10D4; COQ8A-related condition; COQ8A-RELATED DISORDERS
Parent terms: is a coenzyme Q10 deficiency disease; is a autosomal recessive cerebellar ataxia
